# AS neuron

Organism: Caenorhabditis elegans
Source: WormBase anatomy annotations
Further genes annotated only to more specific terms: 334

Neuron class of eleven motoneurons, with cell bodies in the ventral cord, which innervate dorsal muscles.

Genes expressed here (30):
- crim-1 (Cysteine-rich motor neuron 1 protein;Cysteine-rich motor neuron 1 protein-like): WBPaper00031016
- mab-9 (T-box protein 12): WBPaper00025141; WBPaper00030839; WBPaper00031616 | enriched, WBPaper00065841
- acr-15 (Acetylcholine receptor subunit alpha-type acr-15): WBPaper00030839 | enriched, WBPaper00065841
- unc-40 (Netrin receptor unc-40): WBPaper00002571
- inx-3 (Innexin-3): WBPaper00034741
- unc-5 (Netrin receptor unc-5): uncertain, WBPaper00003924
- unc-63 (Acetylcholine receptor subunit alpha-type unc-63): WBPaper00024530
- rpy-1 (43 kDa receptor-associated protein of the synapse homolog): WBPaper00025141; WBPaper00030839 | enriched, WBPaper00065841
- unc-32 (V-type proton ATPase 116 kDa subunit a 1): WBPaper00004601
- plr-1 (putative E3 ubiquitin-protein ligase plr-1): WBPaper00046126 | enriched, WBPaper00065841
- unc-7 (Innexin;Innexin unc-7): WBPaper00033138
- oig-1 (Immunoglobulin domain-containing protein oig-1): uncertain
- lin-52 (Protein lin-52): WBPaper00031532
- hmr-1 (Cadherin-related hmr-1): WBPaper00005031
- syg-1 (Ig-like domain-containing protein;Synaptogenesis protein syg-1): WBPaper00030839 | enriched, WBPaper00065841
- lgc-37 (Ligand-Gated ion Channel): WBPaper00050266 | enriched, WBPaper00065841
- exc-7 (RRM domain-containing protein): WBPaper00058767
- tig-2 (TGF-beta family profile domain-containing protein): WBPaper00030839
- acr-14 (AcetylCholine Receptor): WBPaper00025141; WBPaper00030839 | enriched, WBPaper00065841 | uncertain, WBPaper00050949
- nssp-84 (neuronal small secreted protein): WBPaper00031532
- sto-4 (Stomatin-4): WBPaper00030839
- unc-3 (Transcription factor unc-3): WBPaper00003083 | enriched, WBPaper00065841
- nlp-21 (Neuropeptide-Like Protein): WBPaper00030839 | enriched, WBPaper00065841
- twk-7 (TWiK family of potassium channels protein 7): WBPaper00049960 | enriched, WBPaper00065841
- lin-29 (C2H2-type domain-containing protein;Zinc finger transcription factor lin-29): partial, WBPaper00055982
- wrk-1 (Ig-like domain-containing protein): uncertain
- F55C12.4 (uncharacterized protein): WBPaper00025141; WBPaper00030839
- lgc-46 (putative ligand-gated ion channel 46): WBPaper00030839
- unc-55 (Nuclear hormone receptor unc-55): WBPaper00003317; WBPaper00050135; WBPaper00053207
- gab-1 (Gamma-aminobutyric acid receptor subunit beta): WBPaper00050266 | enriched, WBPaper00065841

Genes expressed here: enriched, WBPaper00065841 (421):
pgp-6, F08G5.19, F22F1.2, F23C8.13, C13A2.12, hlh-32, Y53F4B.12, C45G9.15, C01C4.3, gnrr-1, glr-5, nkcc-1, kvs-1, dct-6, K10D6.4, twk-29, W06F12.2, nlp-9, del-9, K10H10.6, Y32F6A.4, Y92H12BL.4, D2007.2, twk-13, F42A9.18,
sto-2, bnc-1, dmsr-2, zyx-1, nssp-20, mig-13, C54G7.1, hpo-36, F38B6.6, dyf-18, gem-4, unc-4, acr-2, mec-1, F56F10.2, frpr-19, smp-1, hot-2, unc-62, C15F1.2, F11C1.10, nlp-71, R10E12.2, VM106R.1, hecw-1,
madd-4, acr-24, cal-8, Y57G11C.20, unc-59, fbxb-69, F42A9.9, npr-5, bar-1, lgc-55, H14E04.2, Y119C1B.3, ZK757.2, egl-36, ccb-2, F02A9.7, C47E12.12, R10E11.5, nssp-21, cest-19, Y18H1A.18, ZK353.10, ztf-26, zag-1, F32B5.2,
ugt-65, dop-3, unc-17, ZC84.1, elt-1, snt-5, C24H12.2, fhod-1, F10E7.9, cutl-19, lad-2, tag-89, C56G2.4, pde-1, nep-26, crb-3, oig-5, F59A6.2, ttr-52, cyts-1, F49F1.14, acs-2, srh-53, pugs-6, ZK622.5,
acy-4, T13H5.1, tsp-8, mig-1, ssr-2, glb-13, kcnl-4, ins-10, ZK54.3, T28F12.1, nlp-7, unc-75, acc-4, unc-41, npr-7, nlp-11, linc-35, ZK652.8, F57B7.2, F08G5.3, sto-6, K07C11.7, zig-8, hpo-30, F16C3.1,
C02B10.3, gopc-1, iglr-1, twk-30, vnut-1, W05E10.5, dop-5, mom-5, egl-5, M03E7.1, dmsr-3, K09E4.4, Y116F11A.6, marc-5, rhgf-1, C49C8.8, F21A9.2, dhcr-24, Y105E8A.1, syg-2, pry-1, T19C4.5, K09F6.6, K09F6.13, C44H4.6,
nssp-11, T10C6.7, Y46H3C.5, col-130, cdh-1, Y51H7BR.4, C39F7.1, lin-17, F59F5.5, Y47A7.2, cha-1, twk-35, gbb-1, twk-49, zzz-1, C18B2.2, smd-1, B0198.3, cho-1, F55C5.6, ZC581.3, del-1, acp-1, H23N18.5, K09F6.15,
Y34B4A.10, twk-46, mgl-3, dyc-1, K09F6.9, ZK673.11, F46C5.2, ifc-2, F22B5.4, nssp-12, acr-17, snpc-4, ctbp-1, gpdh-1, hlh-17, kal-1, C47E8.3, arrd-26, fbxb-67, gon-1, tmc-1, gar-2, F59A7.14, T08G5.13, nep-21,
cpg-7, C26D10.6, nlr-1, rsa-2, ceh-12, twk-39, F15G9.6, dbl-1, K03H6.5, F47D12.3, cpd-2, hex-1, F21D5.9, pzls-1, acr-20, unc-129, cle-1, K01A11.1, clc-3, B0563.18, gst-11, EGAP4.1, sphr-1, F45E1.5, mbr-1,
acs-24, F38G1.3, dmsr-7, T25B9.3, Y54E2A.10, dop-1, let-756, Y72A10A.1, twk-40, gur-5, srb-17, glb-30, C01G5.25, mab-5, talp-3, cut-3, K09F6.10, cutl-15, mig-22, lect-2, H43I07.4, unc-8, K02C4.5, F53F8.6, unc-80,
poml-2, acr-9, nanp-1, T19C3.3, nssp-78, sre-23, H08M01.1, ZK849.1, C50E3.6, Y66C5A.1, sfrp-1, F08D12.12, ZC155.2, pdf-1, R02D5.4, nlp-13, R13H4.7, H01G02.3, npr-4, flp-11, lgc-38, frpr-5, cal-2, blos-2, gtnt-3,
tsp-7, asp-9, lin-2, jnk-1, alh-12, F27B3.6, trp-1, tlp-1, Y45F3A.1, dmsr-5, twk-48, F29B9.12, magu-2, F11C1.4, sod-4, eff-1, flp-32, ndnf-1, ZC487.1, lgc-57, Y37F4.1, T28D6.5, prkl-1, F02A9.1, clec-250,
T21E8.4, T23G4.2, acr-19, shc-2, ceh-13, C45G9.8, srg-40, 2L52.1, spi-4, acs-20, K01A11.8, lgc-39, rrc-1, glb-7, asic-1, acr-18, Y46D2A.6, C25A6.1, Y46D2A.1, lgc-4, Y106G6E.8, hot-6, K09F6.14, tag-191, tag-180,
mec-9, T08G11.3, unc-6, sem-4, sad-1, hot-8, T05C1.2, flp-9, F10G8.8, T09F5.1, C06E7.2, F09B9.5, T10C6.16, linc-156, gbb-2, nssp-53, R07B1.11, F52A8.3, Y73E7A.3, ncam-1, kel-8, odr-2, F54E4.4, npr-37, glb-22,
gut-2, lron-5, trhr-1, cah-6, gnrr-5, unc-1, rgef-1, ZC449.4, lron-14, lpr-7, ugt-48, dmsr-8, T05E11.7, unc-49, Y75B8A.44, nlp-58, C05B5.4, slc-36.5, lin-39, pqn-52, lurp-1, kdin-1, Y76B12C.9, F58E6.11, mihp-1,
gnrr-4, F08F3.1, wrt-6, C03H5.10, bug-1, nssp-10, npr-30, mex-3, ZK757.1, hhat-1, W08A12.3, exp-2, F10C2.3, unc-82, mctp-1, unc-77, C49C8.2, msa-1, twk-17, flp-18, lec-3, ckr-2, glb-32, F14B4.1, lgc-36,
ckr-1, C26G2.2, lgc-35, twk-43, agr-1, nlp-15, Y46H3C.7, frpr-17, Y53F4B.51, T20B3.14, vab-23, R07D5.2, vab-7, C24H12.11, ZK1067.4, hlh-31, lgc-31, nssp-30, aak-1, zig-10, sng-1

Identifier: WBbt:0005334
Parent terms: is a motor neuron; is a cholinergic neuron
Child terms with annotated genes: AS11 (402); AS10 (182); AS9 (182); AS8 (169); AS7 (170); AS6 (170); AS5 (171); AS4 (170); AS3 (205); AS2 (205); AS1 (493)
